Organism: Homo sapiens
Source: Harmonizome dataset ENCODE Histone Modification Site Profiles
Set type: histone modification site profile
Association: gene-histone modification site profile associations by modification of histone near gene in cell line
Measurement: histone DNA-binding by ChIP-seq

Genes (2232):
AADACL4, AANAT, AARS1, AARS2, ABCA17P, ABCA3, ABCA5, ABCA8, ABCF2, ABHD17C, ABHD3, ABO, ACAD10, ACADM, ACOT12, ACP1, ACP2, ACP5, ACTL10, ACTL8, ACTMAP, ACTR3B, ACTRT3, ACY3, ACYP2,
ADA, ADAD1, ADAMTS14, ADAMTS3, ADCY10, ADCY7, ADGRE1, ADK, ADM5, ADNP2, ADO, ADSS2, AEN, AFG3L1P, AGBL3, AGBL5, AGGF1, AGO1, AHCYL1, AHSA1, AHSP, AIM2, AK2, AKAP10, AKAP13,
AKIP1, AKR1C1, AKR1D1, ALAS2, ALDH2, ALDH5A1, ALG1, ALG10, ALG8, ALKBH3, ALKBH4, ALOX5, AMN1, ANAPC15, ANAPC4, ANGPTL2, ANKRD18DP, ANKRD40, ANKRD54, ANKRD62P1-PARP4P3, ANPEP, ANTXRL, AOPEP, AP1G1, AP3M1,
AP3M2, AP3S2, AP4E1, APOA5, APOBEC3B, APOM, ARB2A, ARCN1, ARF5, ARFGAP2, ARFGEF2, ARFIP2, ARHGAP40, ARID3B, ARID5B, ARL14EP, ARL4A, ARMH4, ARRDC1-AS1, ART1, ASCC2, ASH2L, ASIC2, ASPM, ASPN,
ASPSCR1, ASXL1, ASXL3, ATF7IP, ATF7IP2, ATG16L1, ATP23, ATP5F1B, ATP5F1C, ATP5MC1, ATP5MC2, ATP5MF, ATP5MF-PTCD1, ATP6V0A1, ATP6V0A2, ATP9B, ATXN2L, ATXN7L1, AUH, AURKC, AXDND1, AZGP1P1, B3GALT6, B3GAT3, B3GNT9,
B4GALT6, BATF, BATF2, BBLN, BCL2L10, BCL2L13, BEX4, BICD2, BIN2, BIVM-ERCC5, BLCAP, BLM, BLMH, BLOC1S5, BLOC1S5-TXNDC5, BLVRB, BLZF1, BMF, BMP10, BNIP3, BPIFA2, BRAP, BRCA1, BRCA2, BRF2,
BRK1, BSDC1, BSG, BTBD1, BTBD10, BTBD17, BTF3L4, BTNL8, C10orf71, C12orf43, C15orf40, C19orf81, C1orf174, C1orf35, C1orf52, C1RL-AS1, C20orf96, C21orf58, C2CD2, C2orf69, C5orf22, C6orf52, CA8, CABIN1, CALD1,
CALM3, CALN1, CALR, CALY, CAMLG, CAPN7, CAPRIN1, CARD18, CASS4, CAT, CBFA2T3, CBL, CBLL1, CBR1, CBX1, CBY3, CCAR1, CCDC12, CCDC144BP, CCDC15, CCDC150, CCDC162P, CCDC166, CCDC167, CCDC174,
CCDC25, CCDC43, CCDC47, CCDC63, CCDC71, CCDC71L, CCDC8, CCDC82, CCDC90B, CCND3, CCNI, CCNL2, CCNQP1, CCNT1, CCR4, CCT6B, CCT7, CCT8L2, CD209, CD247, CD300A, CD33, CD47, CD5, CD52,
CD69, CD7, CDC16, CDC20, CDC23, CDC26, CDC27, CDC34, CDC42SE1, CDCP1, CDIP1, CDK10, CDK12, CDK16, CDK20, CDK5RAP2, CDK5RAP3, CDK9, CDKL2, CDKL3, CDKN3, CEACAM18, CEACAM19, CEBPE, CECR2,
CENPA, CENPBD1P, CENPL, CENPO, CENPP, CEP164, CEP295, CEP350, CEP44, CEP72, CEP85, CFAP157, CFAP53, CFAP57, CFAP96, CFL2, CGAS, CHCHD2, CHCHD4, CHEK2P2, CHFR, CHM, CHMP3, CHP1, CHP2,
CHRDL2, CHRNA5, CHST2, CHST7, CHTF8, CHURC1, CHURC1-FNTB, CIAO2A, CIB1, CIC, CILP, CIRSR, CIZ1, CKLF, CKLF-CMTM1, CLCN3, CLEC3B, CLK4, CLN6, CLNS1A, CLPTM1, CMIP, CMPK1, CNOT4, CNP,
COA4, COA6, COA7, COG3, COG4, COG5, COG6, COL28A1, COL6A2, COL6A4P1, COMMD5, COPE, COPRS, COPS2, COQ10B, COQ7, COX16, COX6C, COX7A2, CPA2, CPA5, CPNE2, CPNE7, CPSF7, CPT1C,
CR1, CREBZF, CROCCP2, CRTAP, CRY1, CSAD, CSF2RA, CSNK1G3, CSNK2A1, CSTF2, CSTF3, CT45A6, CT55, CTAGE1, CTTNBP2NL, CTU2, CUL4B, CXCL8, CYB5B, CYP17A1, CYP26A1, CYP26C1, CYP2R1, CYP3A5, CYP8B1,
CYTH4, DAP3, DAPK2, DARS2, DAZAP2, DBF4B, DCAF4L1, DCTN6, DDB1, DDIT4, DDX10, DDX11L1, DDX11L9, DDX17, DDX21, DDX24, DDX25, DDX27, DDX31, DDX39B, DDX42, DDX49, DDX50, DDX60L, DEK,
DENND1A, DENND2B, DENND4A, DEXI, DGLUCY, DHCR7, DHODH, DHX34, DHX40, DIP2A, DIRAS3, DIS3L, DISP1, DLEU2, DLG5, DLK2, DMAC2L, DMRTB1, DMRTC2, DNAAF4-CCPG1, DNAH10, DNAH14, DNAH7, DNAJA2, DNAJB11,
DNAJB12, DNAJB6, DNAJC1, DNAJC17, DNAJC6, DNAJC7, DNM1, DNMT3B, DOCK2, DONSON, DORIP1, DPH3P1, DPH7, DPM1, DPM2, DPM3, DPYS, DQX1, DRC7, DROSHA, DSCR4, DSCR8, DSN1, DUOX2, DUOXA2,
DUS1L, DUS2, DUS4L, DUSP4, DUSP6, DXO, DYNC1LI2, DYNC2I2, DYNLRB2, DYNLT5, EAF1, EAF2, EBNA1BP2, ECD, EDC3, EDF1, EEF1A1, EEF1AKMT2, EEF2, EEF2K, EFCAB10, EFCAB13, EFCAB14, EFCAB6, EGFL7,
EHMT1, EID3, EIF1, EIF2B2, EIF2D, EIF2S2, EIF2S3, EIF3E, EIF3L, EIF4A2, EIF4G3, EIF5A2, EIPR1, ELFN1, ELMOD1, ELOB, ELOVL2, ELP6, EMC1, EMC7, EML4, EMP3, ENG, ENOSF1, ENTPD8,
ENTR1, EPB41, EPB41L4A-AS1, EPCIP-AS1, EPDR1, EPHX2, EPS15L1, ERAL1, ERBB2, ERCC6L2, ERCC6L2-AS1, ERH, ERMP1, ERP44, ERRFI1, ESCO2, ESR2, ESRP2, ETFA, ETNK1, EVC2, EVX2, EXD1, EXO1, EXOC1,
EXOC4, EXOG, EXOSC10, EZR, F13B, FAAH, FAM120B, FAM149B1, FAM162B, FAM225A, FAM225B, FAM234A, FAM50B, FAM76A, FANCL, FAR1, FBN1, FBP2, FBXL12, FBXL5, FBXO10, FBXO22-AS1, FBXO28, FBXO38, FBXO47,
FBXO8, FBXW2, FDXR, FEM1B, FEM1C, FEN1, FGD3, FGF7, FGFR1OP2, FHIP2B, FIBIN, FIGNL1, FIS1, FKBP10, FKTN, FLJ21408, FLJ36000, FMC1, FMO4, FN3KRP, FNDC3A, FOXA3, FOXK2, FRG1, FRG1BP,
FRRS1L, FSHB, FTL, FTMT, FTSJ3, FUBP3, FUCA1, FURIN, FYCO1, FZD2, FZD5, GABARAPL2, GABARAPL3, GABPB1, GABPB1-IT1, GABRE, GALC, GALK2, GALNT9, GANC, GAPVD1, GATAD1, GATB, GATD3, GBA2,
GCC1, GCSAML, GCSH, GDA, GDPGP1, GEN1, GET4, GFI1B, GFM1, GGA3, GGTA1P, GIMAP7, GINS3, GJC1, GK5, GLT6D1, GMCL1, GMEB1, GMPR, GNL3L, GOLGA1, GOLGA2, GOLGA4, GOPC, GPATCH2L,
GPR135, GPR150, GPR176, GPR180, GPR183, GPRC5B, GRK4, GSPT1, GSTK1, GTF2A2, GTF2B, GTF2E1, GTF2H1, GTF3C4, GTF3C5, GTPBP10, GTPBP2, GTSF1, GTSF1L, GUCA1B, GUCY1A1, GUSBP5, H1-6, H19, H2AC1,
H2AC12, H2AC14, H2AC16, H2AC17, H2AC6, H2BC1, H2BC10, H2BC12, H2BC14, H2BC17, H2BC3, H2BC4, H2BC6, H3-4, H3C1, H3C10, H3C11, H3C12, H3C3, H3C6, H3C8, H4C1, H4C13, H4C6, H4C7,
HADHA, HADHB, HAND2, HAND2-AS1, HAPSTR1, HAUS2, HAUS4, HCCS, HDDC3, HDGFL1, HDHD5, HDHD5-AS1, HEMGN, HERC4, HEXIM1, HEXIM2, HIF3A, HINT2, HLTF, HMGB3P1, HMGCS1, HMGN3, HMMR, HMX2, HMX3,
HNRNPAB, HNRNPF, HNRNPR, HNRNPUL1, HORMAD1, HPS5, HRAS, HSD17B4, HSFY1P1, HSP90AB1, HSP90AB4P, HSPA2, HSPA5, HSPA7, HSPA9, HSPG2, HTATIP2, HTRA2, HUS1B, HYI, IAH1, IARS1, IDI1, IFI27L1, IFNGR2,
IFT27, IFT38, IFT56, IFT70A, IFT88, IGHMBP2, IGSF3, IL10, IL18, IL22RA2, IL25, ILKAP, IMMP2L, IMP3, IMPACT, INPP5B, INSL6, INSM2, INTS13, INTS2, INVS, IPO7, IQCB1, IQSEC1, IREB2,
ISG15, ITGA2B, ITGB3, ITSN2, IZUMO1, JAGN1, JKAMP, JPT1, JRKL, KASH5, KAT7, KCNG2, KCNG4, KCNJ15, KCNJ18, KCNK15, KCNN4, KCNQ1OT1, KDM3A, KDM3B, KDM7A, KHDC4, KHSRP, KIAA0513, KIAA1328,
KIAA1549, KIAA1586, KIF18B, KIF22, KIF23, KIF2B, KIF3B, KIFAP3, KIN, KIR3DL3, KISS1, KLF11, KLF16, KLHDC9, KLHL20, KLHL41, KLHL6, KLRC1, KMT5A, KNL1, KPNA4, KPTN, KRR1, KRT72, KRTAP10-5,
KRTAP10-6, KRTAP12-2, KRTAP20-1, KRTAP6-1, L2HGDH, L3HYPDH, LACTB, LAS1L, LATS1, LBR, LCMT2, LCN1, LCN2, LCN8, LDHB, LEMD1, LGMN, LIG3, LIMA1, LIN9, LINC00028, LINC00293, LINC00304, LINC00518, LINC01547,
LINC03040, LIPT2, LMBR1L, LOC100128076, LOC100128398, LOC100129917, LOC100130093, LOC100130298, LOC100130992, LOC100131347, LOC100131496, LOC100190940, LOC100272217, LOC100287944, LOC100288842, LOC100499194, LOC100499489, LOC100500773, LOC100506321, LOC100506368, LOC100506730, LOC100507194, LOC100507217, LOC100507346, LOC100507391,
LOC100507564, LOC100630918, LOC145783, LOC148413, LOC285819, LOC286059, LOC286190, LOC286367, LOC374443, LOC440117, LOC440300, LOC554206, LOC641746, LOC642236, LOC643339, LOC643441, LOC644189, LOC644961, LOC646813, LOC648987, LOC653486, LOC728739, LOC729506, LPAR1, LRG1,
LRP2, LRP5, LRPPRC, LRRC20, LRRC28, LRRC3, LRRC34, LRRC3C, LRRC46, LRRC56, LRRC57, LRRC59, LRRK1, LRRTM4, LRWD1, LSM4, LSS, LTAP1, LUC7L, LUC7L2, LUZP2, LY6S-AS1, LYPD4, LYPLA1, LYPLAL1,
LYSMD3, M1AP, MAB21L2, MACF1, MACROD1, MAEA, MAGEB2, MAGI3, MAGOH, MAN2A1, MAN2C1, MAOA, MAP3K13, MAP3K14, MAP7D2, MAPDA, MAPK6, MAPKAP1, MAPKBP1, MAPRE1, MAPT, MARCKS, MAST1, MAT2A, MBOAT2,
MBOAT4, MBTPS1, MC3R, MCC, MCL1, MCM3AP, MCM3AP-AS1, MCMDC2, MCRS1, MCU, MDC1, MED19, MED22, MED4, MED7, MED8, MEG3, MEPCE, MESD, METAP1, METTL13, METTL22, METTL3, METTL4, METTL5,
METTL6, MGA, MICOS10, MICOS10-NBL1, MICU1, MIER2, MIMT1, MINDY2, MIR101-2, MIR105-1, MIR105-2, MIR1207, MIR1238, MIR1248, MIR127, MIR1296, MIR1298, MIR1301, MIR136, MIR144, MIR181A1, MIR181A2, MIR181A2HG, MIR181B1, MIR1908,
MIR1915HG, MIR199B, MIR219A2, MIR219B, MIR223, MIR2861, MIR301A, MIR3143, MIR3154, MIR3177, MIR3187, MIR3193, MIR3194, MIR323B, MIR326, MIR337, MIR339, MIR3610, MIR3651, MIR3684, MIR3689A, MIR3689B, MIR3689C, MIR3689D1, MIR3689D2,
MIR3689E, MIR3689F, MIR3928, MIR3960, MIR431, MIR432, MIR433, MIR4422, MIR4514, MIR4515, MIR451A, MIR451B, MIR4668, MIR4675, MIR4687, MIR4693, MIR4707, MIR4715, MIR4716, MIR4722, MIR4732, MIR4745, MIR4762, MIR4791, MIR504,
MIR548AL, MIR548H2, MIR548Q, MIR564, MIR611, MIR617, MIR658, MIR659, MIR663A, MIR665, MIR7-3, MIR7-3HG, MIR767, MIS18A, MIS18BP1, MKS1, MLC1, MLLT11, MMAA, MMP24, MNDA, MOCS3, MORN5, MOV10L1, MPHOSPH6,
MPHOSPH8, MPI, MPP1, MPP3, MPZL3, MR1, MRFAP1L1, MRGPRD, MROH7, MROH7-TTC4, MROH8, MRPL10, MRPL20, MRPL21, MRPL33, MRPL41, MRPL48, MRPL52, MRPS12, MRPS16, MRPS22, MRPS23, MRPS7, MRRF, MRS2P2,
MRTFA, MRTO4, MS4A13, MSL1, MSL3, MSL3B, MSRB2, MST1P2, MTCL1, MTERF1, MTFP1, MTG2, MTHFD1, MTMR10, MTMR8, MTMR9, MTRF1, MTRFR, MTRNR2L1, MTSS1, MTX1, MUL1, MUSK, MUTYH, MVB12B,
MYCL, MYL12A, MYO19, MYO1H, MYO5A, MYO9A, MYT1, N4BP2L1, N4BP2L2, NAA11, NACA, NADK2, NAF1, NANS, NASP, NAV3, NAXD, NBEAL2, NBPF1, NBPF10, NBR2, NCAPG2, NCOA4, NCOA7, NDC1,
NDC80, NDOR1, NDUFA12, NDUFA13, NDUFA3, NDUFA6, NDUFA8, NDUFC1, NDUFS4, NDUFS6, NECAB1, NEDD4, NEK8, NEMF, NET1, NEU1, NFE2L1, NFIA, NFIX, NFU1, NFXL1, NFYC, NGDN, NIBAN3, NIPSNAP1,
NIPSNAP3A, NIPSNAP3B, NKIRAS2, NKTR, NKX3-2, NLRP6, NMD3, NME7, NMNAT1, NNAT, NOA1, NOAZFP, NOB1, NOL8, NOP10, NOP14, NOS3, NOSIP, NOX5, NPAS4, NPFFR1, NPRL3, NPTN, NPY1R, NPY2R,
NQO1, NR1H3, NR2C2AP, NRBF2, NRBP2, NRF1, NRSN2, NSFL1C, NSMCE1, NTAN1, NTMT1, NTPCR, NUBP2, NUCKS1, NUDCD2, NUDT13, NUDT4, NUDT4B, NUMBL, NUP155, NUP205, NUP58, NUP85, NUS1, NVL,
NXT2, OAZ2, OBI1, OCIAD1, OGG1, OGN, OIT3, OLA1, OLIG1, OPN1SW, OR10AD1, OR10AG1, OR10H3, OR10H4, OR13C5, OR13C8, OR13F1, OR2AK2, OR2L13, OR2M1P, OR2T1, OR2T33, OR2T4, OR2T8, OR2V2,
OR4C15, OR4C3, OR4D11, OR4D5, OR4F6, OR4K17, OR4L1, OR4N3P, OR51B5, OR52D1, OR56A3, OR5AR1, OR5J2, OR5M11, OR5T2, OR5W2, OR6F1, OR7A10, OR8U3, OR9G1, OR9G4, OR9G9, ORC5, ORM2, OSBPL6,
OSBPL9, OSGIN1, OSR2, OXSR1, P2RX2, P2RX5, P2RX5-TAX1BP3, P2RY10, P3H4, P4HA1, P4HA3, P4HB, PAAF1, PABPN1, PACS2, PAK1IP1, PALM, PAN2, PAPOLB, PARN, PARP12, PAXBP1, PAXX, PBX3, PCBD1,
PCBP1, PCBP1-AS1, PCDH15, PCDHGA11, PCDHGA12, PCDHGA6, PCDHGB2, PCDHGB5, PCK1, PCNT, PDCD6IP, PDE12, PDE7A, PDK2, PDRG1, PDZD8, PEG10, PEG3, PER3, PERP, PEX39, PFDN5, PFKM, PGAP3, PGBD3,
PGBD4, PGBD5, PGC, PGK1, PHAF1, PHAX, PHF14, PHF20L1, PIAS1, PIAS3, PIF1, PIGG, PIGH, PIGT, PIGW, PIM1, PIP5K1A, PIP5K1C, PIP5KL1, PITHD1, PITPNC1, PJVK, PKM, PKN3, PKNOX1,
PLA2G4F, PLAAT5, PLCG1, PLCG2, PLGRKT, PLPP5, PLPP6, PLS1, PMFBP1, PMPCA, PNKP, POFUT4, POGK, POLE, POLE2, POLE4, POLG2, POLR1A, POLR1C, POLR1E, POLR1F, POLR1H, POLR3A, POU2F1, POU3F2,
PPBPP2, PPCS, PPHLN1, PPID, PPIE, PPIEL, PPIG, PPIL1, PPM1D, PPM1G, PPP1R15B, PPP1R8, PPP2R2C, PPP2R3C, PPP2R5C, PPP3CC, PPP4R3B, PRC1, PRDM10-DT, PRDM15, PRDM2, PRIM1, PRKAB2, PRKACG, PRKRA,
PROCA1, PROKR1, PRORP, PRPF3, PRPF4, PRPF6, PRR14, PRR32, PRRG2, PRSS37, PRSS42P, PRSS58, PSEN1, PSMA4, PSMB1, PSMB6, PSMC1, PSMC5, PSMD11, PSMD13, PSMD8, PSME3IP1, PTBP1, PTCD3, PTGER4,
PTGR2, PTOV1, PTP4A1, PTPDC1, PTPN23, PTPRU, PTRHD1, PUM1, PUS3, PWP2, PYGO1, PYM1, QSOX1, QSOX2, RAB12, RAB18, RAB29, RAB30, RAB32, RAB33A, RAB3D, RAB42, RABGGTB, RABL3, RACGAP1,
RAD21, RAD21-AS1, RAD23A, RAD50, RAD51B, RAD51C, RAD54B, RAD9B, RALGAPB, RALY, RAMAC, RAN, RANBP2, RAP2A, RAPGEF5, RARRES1, RBAK, RBAK-RBAKDN, RBBP4, RBM17, RBM18, RBM28, RBM34, RBM41, RBM45,
RBMX, RBP7, RBPJ, RDH16, RDM1, RECQL5, REEP3, REPIN1, REX1BD, RFC3, RFX2, RGP1, RHEB, RIC8B, RIMS4, RINT1, RIOK2, RLIG1, RMP64, RNF111, RNF126, RNF130, RNF166, RNF183, RNF185,
RNF19B, RNF20, RNF32, RNF32-DT, RNF7, RNU6ATAC, ROCK1P1, RP9P, RPA2, RPF1, RPF2, RPL10, RPL10A, RPL10L, RPL11, RPL13, RPL13A, RPL13AP5, RPL18, RPL18A, RPL19P12, RPL21, RPL21P28, RPL22, RPL23,
RPL23A, RPL27, RPL27A, RPL29, RPL34, RPL35, RPL36A, RPL36A-HNRNPH2, RPL39L, RPL41, RPL5, RPL6, RPL7A, RPLP0, RPLP1, RPN2, RPP30, RPP40, RPS10, RPS10-NUDT3, RPS12, RPS13, RPS14, RPS16, RPS19,
RPS2, RPS20, RPS21, RPS24, RPS27L, RPS3, RPS3A, RPS6, RPS6KA5, RPS7, RPS8, RPS9, RPSA, RPTOR, RPUSD2, RRP1, RSL1D1, RSPRY1, RSRC1, RTCA, RTL6, RTN2, RUSC2, S100A4, S100PBP,
SAE1, SAMD10, SAMD14, SAMD15, SAP30BP, SAPCD2, SAR1A, SARS2, SAYSD1, SCAMP2, SCAND2P, SCAP, SCARNA15, SCARNA16, SCGB1C1, SCIN, SCRN3, SDAD1, SDF2, SDF4, SDHAF2, SDHAF3, SDHAF4, SDHD, SEC11A,
SEC14L1, SEC23IP, SEC24C, SEH1L, SEL1L, SELENOH, SEM1, SENP1, SEPHS2, SEPSECS, SERPINA12, SERPING1, SESN3, SETD5, SETX, SF3B3, SFI1, SGCE, SGK1, SGTA, SH2B3, SH3GL3, SH3YL1, SHC2, SHC4,
SHISAL2A, SIRT3, SIVA1, SIX1, SKIC8, SKOR1, SLC11A2, SLC15A1, SLC16A6, SLC20A1, SLC22A12, SLC22A14, SLC25A18, SLC25A31, SLC25A38, SLC25A5-AS1, SLC26A4, SLC26A8, SLC27A4, SLC30A10, SLC30A6, SLC35D4, SLC35G5, SLC38A6, SLC39A9,
SLC3A2, SLC44A1, SLC45A2, SLC71A1, SLC9A1, SLC9B1, SLFN13, SLTM, SLX9, SMAP1, SMARCC1, SMC2, SMC6, SMIM11, SMIM12, SMIM8, SMPD3, SMU1, SMYD2, SNAPC5, SNAR-E, SND1, SND1-IT1, SNF8, SNHG1,
SNHG12, SNHG15, SNHG20, SNHG29, SNHG7, SNHG9, SNIP1, SNORA10, SNORA11B, SNORA13, SNORA14A, SNORA14B, SNORA16A, SNORA17A, SNORA17B, SNORA21, SNORA26, SNORA35, SNORA3A, SNORA3B, SNORA44, SNORA50C, SNORA55, SNORA6, SNORA61,
SNORA64, SNORA65, SNORA68, SNORA70, SNORA70G, SNORA78, SNORA81, SNORA84, SNORA9, SNORD100, SNORD101, SNORD116-1, SNORD116-10, SNORD116-14, SNORD116-15, SNORD116-16, SNORD116-17, SNORD116-19, SNORD116-25, SNORD116-26, SNORD116-28, SNORD116-29, SNORD116-8, SNORD12, SNORD126,
SNORD12B, SNORD12C, SNORD139, SNORD15A, SNORD15B, SNORD16, SNORD18A, SNORD18B, SNORD18C, SNORD1A, SNORD1B, SNORD1C, SNORD2, SNORD22, SNORD24, SNORD25, SNORD26, SNORD27, SNORD28, SNORD29, SNORD30, SNORD31, SNORD32A, SNORD33, SNORD34,
SNORD35A, SNORD36A, SNORD36B, SNORD36C, SNORD37, SNORD38A, SNORD38B, SNORD42A, SNORD42B, SNORD44, SNORD45A, SNORD45B, SNORD45C, SNORD46, SNORD47, SNORD49A, SNORD49B, SNORD4A, SNORD52, SNORD54, SNORD55, SNORD59A, SNORD59B, SNORD60, SNORD61,
SNORD65, SNORD68, SNORD72, SNORD74, SNORD75, SNORD76, SNORD77, SNORD78, SNORD79, SNORD80, SNORD81, SNORD83A, SNORD98, SNORD99, SNRK, SNRNP40, SNRPA, SNRPA1, SNRPB, SNRPB2, SNX1, SNX14, SNX16, SNX19, SNX21,
SNX6, SNX9, SOCS5, SOX7, SP9, SPATA31H1, SPATA6L, SPDL1, SPESP1, SPG11, SPG21, SPHK2, SPIDR, SPMIP3, SPRY1, SPSB3, SPTBN4, SPTY2D1, SRCAP, SREBF2, SRGAP3, SRGN, SRL, SRRM2, SRSF2,
SRSF6, SSB, SSR1, SSR3, SSRP1, SSTR3, ST6GAL1, ST6GALNAC1, ST6GALNAC4, STAM2, STAT3, STAU1, STIM1, STK38L, STK4, STOM, STOX1, STPG2, STRIP1, STRIP2, STT3A, STX4, STXBP1, STXBP3, SUB1,
SUCLG2, SUMO3, SUN5, SUPT6H, SWAP70, SWI5, SYCP2L, SYMPK, SZT2, TAB1, TACR2, TAF12, TAF1C, TAF7, TAF9B, TAMM41, TAOK2, TARM1, TARS1, TAS1R3, TASOR, TASOR2, TBC1D13, TBC1D15, TBC1D19,
TBC1D22B, TBC1D3, TBC1D3F, TBCCD1, TBCD, TBCE, TBP, TCERG1, TCF12, TCF24, TEAD3, TEC, TEKT4P2, TENT5D, TERB1, TERB2, TERC, TERF1, TESK1, TESK2, TESPA1, TEX11, TEX14, TEX19, TEX22,
TEX30, TEX41, TFDP2, TFG, THBS3, THEM4, THNSL2, THOP1, THUMPD1, THUMPD3, TIAL1, TICAM2, TICRR, TIGD2, TIGD7, TIMCC, TIMELESS, TIMM10, TIMM10B, TIMM17A, TIMM8B, TIPARP, TIPARP-AS1, TIPE3, TIPRL,
TK2, TKFC, TKTL2, TM9SF4, TMBIM6, TMCO1, TMED1, TMED7, TMED7-TICAM2, TMED8, TMEM101, TMEM14C, TMEM150B, TMEM185B, TMEM203, TMEM207, TMEM216, TMEM217, TMEM221, TMEM222, TMEM223, TMEM238, TMEM240, TMEM258, TMEM260,
TMEM266, TMEM267, TMEM268, TMEM277P, TMEM33, TMEM41A, TMEM42, TMEM43, TMEM44, TMEM87A, TMEM98, TMPRSS11F, TMPRSS12, TMX2, TMX2-CTNND1, TNFAIP8, TNFRSF10B, TNFRSF9, TNK1, TNP2, TNPO3, TNRC6B, TOE1, TOLLIP, TOMM20,
TOMM6, TOPAZ1, TP53BP1, TP73, TPGS2, TPI1P2, TPRKB, TPTEP1, TRA2B, TRAF7, TRAK1, TRAM1, TRANK1, TRAP1, TRAPPC12, TRAPPC2B, TRIM14, TRIM17, TRIM25, TRIM37, TRIM4, TRIM44, TRIM68, TRIM71, TRIP4,
TRMT10B, TRMT5, TRPM7, TSEN15, TSGA13, TSLIG1, TSPEAR-AS2, TSPYL3, TSSK6, TTBK2, TTC14, TTC23L, TTC32, TTC33, TTLL10, TTYH1, TUBA8, TUBD1, TUBGCP3, TUG1, TUT4, TWSG1, TXN, TXN2, TXNDC12,
TXNIP, TXNL1, TYMP, UAP1L1, UBA52, UBALD2, UBAP2L, UBASH3A, UBE2C, UBE2D4, UBE2I, UBE2O, UBE2QL1, UBE2S, UBE4A, UBLCP1, UBN2, UBR3, UBXN10, UBXN11, UBXN4, UFSP2, UHMK1, UHRF2, ULBP1,
ULK4, UNG, UPF2, UQCC1, UQCC2, UQCRC2, UQCRFS1, URB1, URB1-DT, URGCP, URI1, USF1, USP10, USP2, USP32, USP44, UTP14C, UTP4, UXT, VAMP3, VANGL1, VAPA, VAPB, VBP1, VCPKMT,
VDAC2, VDAC3, VHL, VIPAS39, VIPR1, VIPR2, VKORC1, VMA21, VPS29, VPS33B, VPS37B, VPS37C, VPS39, VRK1, VTA1, VTRNA1-3, WASHC2C, WASHC4, WDR31, WDR35, WDR36, WDR4, WDR48, WDR74, WDR86,
WEE1, WFIKKN2, WRAP73, WT1, WT1-AS, XKR3, XRCC2, XYLB, YARS1, YBEY, YEATS4, YIPF3, YJU2B, YPEL3, YTHDC1, YTHDC2, YTHDF2, YWHAB, YWHAZ, YY1AP1, YY2, ZBED5, ZBED6, ZBTB17, ZBTB26,
ZBTB40, ZBTB43, ZBTB44, ZBTB6, ZC3H14, ZC3H18, ZCCHC17, ZCCHC7, ZCRB1, ZCWPW1, ZDHHC7, ZFAND1, ZFAND2B, ZFAND4, ZFAS1, ZFP1, ZFP14, ZFP82, ZFR, ZFYVE19, ZIM2, ZMPSTE24, ZMYM6, ZMYND12, ZNF100,
ZNF101, ZNF107, ZNF12, ZNF132, ZNF133, ZNF138, ZNF140, ZNF16, ZNF181, ZNF20, ZNF200, ZNF204P, ZNF217, ZNF22, ZNF22-AS1, ZNF221, ZNF229, ZNF23, ZNF234, ZNF239, ZNF25, ZNF250, ZNF26, ZNF260, ZNF263,
ZNF264, ZNF267, ZNF280C, ZNF280D, ZNF281, ZNF284, ZNF285, ZNF30, ZNF302, ZNF304, ZNF331, ZNF334, ZNF345, ZNF350, ZNF354A, ZNF367, ZNF37A, ZNF394, ZNF414, ZNF418, ZNF419, ZNF426, ZNF43, ZNF44, ZNF441,
ZNF442, ZNF461, ZNF484, ZNF487, ZNF503-AS1, ZNF507, ZNF528, ZNF544, ZNF547, ZNF550, ZNF551, ZNF556, ZNF560, ZNF564, ZNF569, ZNF57, ZNF570, ZNF573, ZNF582, ZNF585A, ZNF585B, ZNF586, ZNF605, ZNF606, ZNF607,
ZNF611, ZNF613, ZNF620, ZNF644, ZNF649, ZNF655, ZNF663P, ZNF665, ZNF671, ZNF675, ZNF676, ZNF680, ZNF683, ZNF69, ZNF692, ZNF708, ZNF717, ZNF740, ZNF75A, ZNF76, ZNF764, ZNF765, ZNF766, ZNF772, ZNF773,
ZNF774, ZNF777, ZNF782, ZNF79, ZNF790, ZNF793, ZNF812P, ZNF813, ZNF814, ZNF821, ZNF830, ZNF833P, ZNF835, ZNF836, ZNF839, ZNF84, ZNF844, ZNF845, ZNF875, ZNF878, ZNF879, ZNF880, ZNF883, ZNFX1, ZRANB2,
ZSCAN12P1, ZSCAN18, ZSCAN21, ZSCAN23, ZSCAN25, ZSWIM1, ZUP1

Set: H3K9me3_K562_hg19_1
